Organism: Homo sapiens
Source: Harmonizome dataset DISEASES Text-mining Gene-Disease Association Evidence Scores
Set type: disease
Association: gene-disease associations from automated text-mining of biomedical literature
Measurement: association by text-mining

Genes (43):
- SAG (S-antigen visual arrestin)
- LTV1 (LTV1 ribosome biogenesis factor)
- MRAP (melanocortin 2 receptor accessory protein)
- PSG5 (pregnancy specific beta-1-glycoprotein 5)
- MBD5 (methyl-CpG binding domain protein 5)
- SRPRA (SRP receptor subunit alpha)
- BLTP1 (bridge-like lipid transfer protein family member 1)
- PRRC2A (proline rich coiled-coil 2A)
- HLA-C (major histocompatibility complex, class I, C)
- HLA-B (major histocompatibility complex, class I, B)
- IL2RA (interleukin 2 receptor subunit alpha)
- TNFRSF1B (TNF receptor superfamily member 1B)
- PRRT2 (proline rich transmembrane protein 2)
- CRYBB1 (crystallin beta B1)
- RBP3 (retinol binding protein 3)
- HLA-A (major histocompatibility complex, class I, A)
- FLAD1 (flavin adenine dinucleotide synthetase 1)
- CCL4 (C-C motif chemokine ligand 4)
- CD4 (CD4 molecule)
- CCL4L2 (C-C motif chemokine ligand 4 like 2)
- CCL4L1 (C-C motif chemokine ligand 4 like 1)
- DYNLT1 (dynein light chain Tctex-type 1)
- CD69 (CD69 molecule)
- GZMA (granzyme A)
- TIMP4 (TIMP metallopeptidase inhibitor 4)
- AHR (aryl hydrocarbon receptor)
- CXCL8 (C-X-C motif chemokine ligand 8)
- EXTL3 (exostosin like glycosyltransferase 3)
- TNFRSF1A (TNF receptor superfamily member 1A)
- CCNE1 (cyclin E1)
- B3GAT1 (beta-1,3-glucuronyltransferase 1)
- HLA-DRB1 (major histocompatibility complex, class II, DR beta 1)
- HSPA8 (heat shock protein family A (Hsp70) member 8)
- GFAP (glial fibrillary acidic protein)
- CTLA4 (cytotoxic T-lymphocyte associated protein 4)
- TNF (tumor necrosis factor)
- HLA-DRB5 (major histocompatibility complex, class II, DR beta 5)
- MICA (MHC class I polypeptide-related sequence A)
- HLA-DQA1 (major histocompatibility complex, class II, DQ alpha 1)
- CCR7 (C-C motif chemokine receptor 7)
- CD276 (CD276 molecule)
- CD27 (CD27 molecule)
- CD22 (CD22 molecule)

Gene set: intermediate uveitis
